CYP2C19 (Homo sapiens): relations recorded in curated interaction databases

CYP2C19 interacts with CYP2C18 (BioGRID) [PMID 33961781]; CYP2C9 (IntAct/BioGRID) [PMID 28514442, 33961781]; GATA4 (IntAct) [PMID 20206639]; MFN2 (BioGRID) [PMID 33961781]; POR (BioGRID/HPRD) [PMID 9398194, 15680923].